Organism: Homo sapiens
Source: Gene Ontology annotations
Aspect: biological process
Evidence codes: IBA biological aspect of ancestor; IDA direct assay

Genes annotated directly (4):
- APOC2 (apolipoprotein C2): involved in, IDA PMID:1917954
- LRPAP1 (LDL receptor related protein associated protein 1): involved in, IDA PMID:8083232; IBA
- APOC3 (apolipoprotein C3): involved in, IDA PMID:1917954; IBA
- APOC1 (apolipoprotein C1): involved in, IDA PMID:1917954; IBA

GO term: negative regulation of very-low-density lipoprotein particle clearance
Any process that decreases the rate, frequency or extent of very-low-density lipoprotein particle clearance. Very-low-density lipoprotein particle clearance is the process in which a very-low-density lipoprotein particle is removed from the blood via receptor-mediated endocytosis and its constituent parts degraded.
Identifier: GO:0010916
Synonyms: negative regulation of VLDL clearance; negative regulation of VLDL particle clearance
Parent terms: is a regulation of very-low-density lipoprotein particle clearance; is a negative regulation of lipoprotein particle clearance
Regulates: negatively regulates very-low-density lipoprotein particle clearance
